Organism: Mus musculus
Source: miEAA, miRTarBase mature

microRNAs (1):
mmu-miR-30e-5p

microRNA set: Yeats4
